Disease: amnestic disorder
Species: Danio rerio
Database: Alliance of Genome Resources disease annotations
Description: A cognitive disorder where the memory is disturbed or lost and involves the loss of memories previously established, loss of the ability to create new memories, or loss of the ability to learn new information.
Identifier: DOID:10914
Synonyms: amnesia; amnesia memory loss; amnesias; Amnestic State; amnestic syndrome; Global Amnesia
Parent terms: is a cognitive disorder; is a Memory Disorders
Child terms with annotated genes: retrograde amnesia (2); Alcohol Amnestic Disorder (4)
Evidence codes: IEA electronic annotation

Associated genes (13):
- bdnf (brain derived neurotrophic factor): marker via orthology, IEA based on Bdnf (Rno)
- cart2 (cocaine- and amphetamine-regulated transcript 2): marker via orthology, IEA based on Cartpt (Rno)
- creb1a (cAMP responsive element binding protein 1a): implicated via orthology, IEA based on Creb1 (Rno)
- creb1b (cAMP responsive element binding protein 1b): implicated via orthology, IEA based on Creb1 (Rno)
- gja1b (gap junction protein alpha 1b): implicated via orthology, IEA based on Gja1 (Rno)
- hrh3 (histamine receptor H3): implicated via orthology, IEA based on Hrh3 (Rno)
- htr7a (5-hydroxytryptamine receptor 7a): implicated via orthology, IEA based on Htr7 (Rno)
- irs2a (insulin receptor substrate 2a): implicated via orthology, IEA based on chico (Dme)
- mapta (microtubule-associated protein tau a): implicated via orthology, IEA based on MAPT (Hsa), tau (Dme)
- maptb (microtubule-associated protein tau b): implicated via orthology, IEA based on MAPT (Hsa), tau (Dme)
- ppargc1a (peroxisome proliferator-activated receptor gamma, coactivator 1 alpha): marker via orthology, IEA based on Ppargc1a (Rno)
- si:ch211-284e13.4 (si:ch211-284e13.4): implicated via orthology, IEA based on chico (Dme)
- si:ch73-335l21.1 (si:ch73-335l21.1): implicated via orthology, IEA based on chico (Dme)

Further genes annotated to more specific terms (6):
pomca, oxt, ptgs2a, pomcb, avp, ptgs2b
